Organism: Homo sapiens
Source: DIANA-TarBase v9

Targets supported by CLASH (1):
SLIRP

Targets supported by HITS-CLIP (9):
- ACTR8 (actin related protein 8)
- BLTP2 (bridge-like lipid transfer protein family member 2)
- FASN (fatty acid synthase)
- NARS1 (asparaginyl-tRNA synthetase 1)
- NDUFS4 (NADH:ubiquinone oxidoreductase subunit S4)
- OS9 (OS9 endoplasmic reticulum lectin)
- SLC3A2 (solute carrier family 3 member 2)
- SORL1 (sortilin related receptor 1)
- TSC22D2 (TSC22 domain family member 2)

Targets supported by HITS-CLIP, PAR-CLIP (2):
- ARK2N (arkadia (RNF111) N-terminal like PKA signaling regulator 2N)
- NR2F1 (nuclear receptor subfamily 2 group F member 1)

Targets supported by PAR-CLIP (16):
- ANAPC16 (anaphase promoting complex subunit 16)
- SEMA3B (semaphorin 3B)
- EEF1A1 (eukaryotic translation elongation factor 1 alpha 1)
- SRRM2 (serine/arginine repetitive matrix 2)
- LARGE1 (LARGE xylosyl- and glucuronyltransferase 1)
- KBTBD2 (kelch repeat and BTB domain containing 2)
- HNRNPF (heterogeneous nuclear ribonucleoprotein F)
- BMPR2 (bone morphogenetic protein receptor type 2)
- ZBTB10 (zinc finger and BTB domain containing 10)
- KMT2B (lysine methyltransferase 2B)
- ELOVL2 (ELOVL fatty acid elongase 2)
- SMC4 (structural maintenance of chromosomes 4)
- ASH1L (ASH1 like histone lysine methyltransferase)
- HNRNPH2 (heterogeneous nuclear ribonucleoprotein H2)
- CDK12 (cyclin dependent kinase 12)
- DTL (denticleless E3 ubiquitin protein ligase adapter)

microRNA: hsa-miR-1914-5p
